# NONHSAG020352

Organism: Homo sapiens
Source: miEAA, NPInter mature

microRNAs (3):
- hsa-miR-100-5p
- hsa-miR-342-3p
- hsa-miR-377-3p
